Organism: Homo sapiens
Source: miEAA, GO Annotations indirect mature

microRNAs (48):
hsa-miR-29b-3p hsa-miR-335-5p hsa-miR-4311 hsa-miR-616-3p hsa-miR-215-5p hsa-miR-513b-3p hsa-miR-8087 hsa-miR-519c-3p hsa-miR-6721-5p hsa-miR-6756-5p hsa-miR-541-3p hsa-miR-1-3p hsa-miR-302b-3p hsa-miR-302a-3p hsa-miR-3180-5p hsa-miR-340-5p hsa-miR-608 hsa-miR-519a-3p hsa-miR-373-3p hsa-miR-92a-3p hsa-miR-519b-3p hsa-miR-520b-3p hsa-miR-520e-3p hsa-miR-203a-3p hsa-miR-520d-3p
hsa-miR-508-3p hsa-miR-520a-3p hsa-miR-142-5p hsa-miR-4317 hsa-miR-186-5p hsa-miR-6782-5p hsa-miR-5590-3p hsa-miR-510-3p hsa-miR-6766-5p hsa-miR-372-3p hsa-miR-2053 hsa-miR-221-3p hsa-miR-192-5p hsa-miR-302c-3p hsa-miR-654-5p hsa-miR-520c-3p hsa-miR-302d-3p hsa-miR-302e hsa-miR-520a-5p hsa-miR-3133 hsa-miR-4651 hsa-miR-5701 hsa-miR-525-5p

microRNA set: mitotic spindle microtubule depolymerization (GO:1990755)
